Transcription factor: IRF3 (interferon regulatory factor 3)
Species: Homo sapiens
Database: ChEA3 tissue library, prostate
Content: genes co-expressed with the factor in samples of this tissue

Co-expressed genes (300):
PPP1R12C, TLE5, PTOV1, ARHGEF1, TAF1C, DBNL, TJAP1, TYK2, RANBP3, CLASRP, FHIP2B, PRKD2, FLYWCH1, ARAP1, LEMD2, PDLIM7, TRIP10, TAFAZZIN, ZNF335, CENPT, ACBD4, DMPK, CC2D1A, PNKP, FZR1,
PPP1R37, CCDC61, TBC1D17, ARFGAP1, YJU2B, TCF25, ATG4B, OTUD5, ARFGAP2, POFUT2, TCIRG1, SHFL, MAN2C1, AKAP8L, RECQL5, TCEA2, PGS1, SIN3B, NPEPL1, TLE2, CDK10, PCED1A, ARHGEF40, TBC1D10A, KMT5C,
PRX, XAB2, MYO9B, ANXA11, ZNF444, NOP53, UCKL1, SEMA4C, SLC35H1, MFGE8, RXRB, SYMPK, CCDC9, DTX3, CLCN7, EML3, HDAC7, KAT8, RNF31, ENGASE, LMF2, TRIM8, RHBDF1, SIPA1, PABPN1,
TMC4, CHKB, SEPTIN9, USP20, STX4, KLC4, ACSF2, DOCK6, CALCOCO1, UBXN6, MARK4, TRADD, PLEKHA4, STAT2, PRMT2, SH2B1, SUGP1, PLD2, TINAGL1, INO80E, ABR, FAM193B, DNM2, OGFR, LDB1,
TOP3B, MAP3K3, SLC12A4, BMP1, TEPSIN, NYNRIN, CUEDC1, ACADVL, MVP, VASP, APBA3, SIRT7, ANKRD13D, KCND1, PPP2R3B, CDAN1, XYLT2, MAFK, HCFC1R1, TNFSF12, ARHGAP27, CYTH2, STARD3, PLCG1, SCRN2,
TGFB1I1, LZTR1, HEXD, NFATC4, PFKL, LRP10, SPEG, TUBGCP6, GPR108, PDXK, AP1G2, GPX4, MMP14, LAMA5, ACIN1, MAPK8IP3, CASKIN2, CYBA, ANO8, PHF1, GIGYF1, ENTPD6, ZMYM3, HDAC5, FCHSD1,
CEP164, ATF6B, TMUB2, LHPP, ZNF133, GGA3, SUPT5H, INPP5E, IL11RA, IL34, PPP6R2, GALNS, PITPNM1, DHX34, ZNF76, DAPK3, DENND6B, QPCTL, TMEM94, TPCN1, XRCC1, HLA-A, CAPN1, PKIG, EBF4,
ZFYVE19, PDK2, FCGRT, ZMIZ2, TSC2, KMT2B, MCRIP1, PLXNB1, MAP3K11, CIC, A4GALT, MYO18A, INPPL1, U2AF1L4, NAT9, NOSIP, LMTK3, USP11, PML, COQ4, PTK7, PLA2G4B, PLEKHG3, FBXO31, SMTN,
TEAD3, NR1H2, NUCB1, GAS6, MOGS, NXF1, ZGPAT, VPS9D1, NTN1, GSTK1, ZNF219, LPIN3, ENKD1, GNL1, PIP5K1C, MUS81, AP5Z1, ARFRP1, LAMB2, DDX39B, PLXNA1, POLL, PRKRIP1, ABL1, STAT6,
TBC1D22A, QTRT1, SGSM3, RING1, RHOT2, ZDHHC1, COL7A1, WIPI2, SIRT2, ARHGAP23, LENG8, ABCC10, PACS2, NCAPH2, PCDHGC3, RTEL1-TNFRSF6B, SLC8B1, MTHFSD, SBF1, STXBP2, UNC13D, RPL28, TRIM26, RABAC1, SORBS3,
ANO9, CNN2, CD81, ZNF784, MED25, MIR1199, DGCR8, AKAP17A, PSMB10, DLGAP4, GSDMD, CCDC69, RTN2, ZSCAN18, TMEM219, ZSWIM8, LGI4, WBP2, IL4R, MAP2K7, UBA7, P3H3, KLHDC4, CXXC1, CDK5RAP3,
NFKB2, HELZ2, MICALL2, RHBDF2, SPSB3, EPS8L2, ABCD4, LRP5, SSH3, CMTR1, TCF7L1, SNRNP70, SH2D3A, COL18A1, HOOK2, USF2, PSME1, DPH7, HDAC10, ULK1, DEF8, HLA-C, PLXNA3, EXOC7, PILRB
